# ST8SIA6-AS1

Organism: Homo sapiens
Source: Enrichr library lncHUB lncRNA Co-Expression
Set type: genes whose expression correlates most with the named gene across public RNA-seq samples
Resource: https://amp.pharm.mssm.edu/lnchub/

Genes (100):
- HLCS (holocarboxylase synthetase)
- TMEM254 (transmembrane protein 254)
- ZNF613 (zinc finger protein 613)
- PPP3CA (protein phosphatase 3 catalytic subunit alpha)
- LIG3 (DNA ligase 3)
- ACACA (acetyl-CoA carboxylase alpha)
- YIPF1 (Yip1 domain family member 1)
- MIA3 (MIA SH3 domain ER export factor 3)
- SPDEF (SAM pointed domain containing ETS transcription factor)
- H3C6 (H3 clustered histone 6)
- SLC30A4 (solute carrier family 30 member 4)
- ZNF615 (zinc finger protein 615)
- TESK2 (testis associated actin remodelling kinase 2)
- CANT1 (calcium activated nucleotidase 1)
- ABCC4 (ATP binding cassette subfamily C member 4 (PEL blood group))
- DOP1B (DOP1 leucine zipper like protein B)
- SMCO4 (single-pass membrane protein with coiled-coil domains 4)
- MACO1 (macoilin 1)
- ZNF813 (zinc finger protein 813)
- GOLM1 (golgi membrane protein 1)
- SYNE4 (spectrin repeat containing nuclear envelope family member 4)
- TDRD1 (tudor domain containing 1)
- FOLH1 (folate hydrolase 1)
- MESP1 (mesoderm posterior bHLH transcription factor 1)
- BEND4 (BEN domain containing 4)
- SYT7 (synaptotagmin 7)
- DHRS7 (dehydrogenase/reductase 7)
- CCDC125 (coiled-coil domain containing 125)
- STEAP1 (STEAP family member 1)
- PRAC1 (PRAC1 small nuclear protein)
- ERGIC1 (endoplasmic reticulum-golgi intermediate compartment 1)
- STEAP2 (STEAP2 metalloreductase)
- RDH11 (retinol dehydrogenase 11)
- FAAH (fatty acid amide hydrolase)
- ARFIP2 (ARF interacting protein 2)
- NKX3-1 (NK3 homeobox 1)
- PNPLA7 (patatin like domain 7, lysophospholipase)
- UAP1 (UDP-N-acetylglucosamine pyrophosphorylase 1)
- TMEM210 (transmembrane protein 210)
- PHOSPHO2 (phosphatase, orphan 2)
- PGM3 (phosphoglucomutase 3)
- PLPP6 (phospholipid phosphatase 6)
- FOXA1 (forkhead box A1)
- PRAC2 (PRAC2 small nuclear protein)
- SEC16A (SEC16 homolog A, endoplasmic reticulum export factor)
- GOLPH3 (golgi phosphoprotein 3)
- TTC6 (tetratricopeptide repeat domain 6)
- TMPRSS2 (transmembrane serine protease 2)
- GRHL2 (grainyhead like transcription factor 2)
- TUT7 (terminal uridylyl transferase 7)
- PABPC1L2A (poly(A) binding protein cytoplasmic 1 like 2A)
- PEX11A (peroxisomal biogenesis factor 11 alpha)
- TRPV6 (transient receptor potential cation channel subfamily V member 6)
- RABEP2 (rabaptin, RAB GTPase binding effector protein 2)
- DCXR (dicarbonyl and L-xylulose reductase)
- TMSB15A (thymosin beta 15A)
- ZNF761 (zinc finger protein 761)
- PDLIM5 (PDZ and LIM domain 5)
- PABPC1L2B (poly(A) binding protein cytoplasmic 1 like 2B)
- DHTKD1 (dehydrogenase E1 and transketolase domain containing 1)
- SLC39A7 (solute carrier family 39 member 7)
- ZNF30 (zinc finger protein 30)
- ADRB1 (adrenoceptor beta 1)
- ARFGEF3 (ARFGEF family member 3)
- COQ6 (coenzyme Q6, monooxygenase)
- H2BC21 (H2B clustered histone 21)
- CPNE4 (copine 4)
- NANS (N-acetylneuraminate synthase)
- SLC45A3 (solute carrier family 45 member 3)
- ZNF350 (zinc finger protein 350)
- ACSM1 (acyl-CoA synthetase medium chain family member 1)
- CAMKK2 (calcium/calmodulin dependent protein kinase kinase 2)
- PYCR1 (pyrroline-5-carboxylate reductase 1)
- CREB3L4 (cAMP responsive element binding protein 3 like 4)
- TRPM4 (transient receptor potential cation channel subfamily M member 4)
- ENTPD5 (ectonucleoside triphosphate diphosphohydrolase 5)
- LRRC26 (leucine rich repeat containing 26)
- RAB3B (RAB3B, member RAS oncogene family)
- TPD52 (tumor protein D52)
- OAZ3 (ornithine decarboxylase antizyme 3)
- RAB3D (RAB3D, member RAS oncogene family)
- KLK4 (kallikrein related peptidase 4)
- MTARC1 (mitochondrial amidoxime reducing component 1)
- HEBP2 (heme binding protein 2)
- KLK3 (kallikrein related peptidase 3)
- RWDD2A (RWD domain containing 2A)
- OR51E2 (olfactory receptor family 51 subfamily E member 2)
- H2AJ (H2A.J histone)
- HOXB13 (homeobox B13)
- TXNDC16 (thioredoxin domain containing 16)
- ACSL3 (acyl-CoA synthetase long chain family member 3)
- NAALADL2 (N-acetylated alpha-linked acidic dipeptidase like 2)
- TRIM36 (tripartite motif containing 36)
- NAAA (N-acylethanolamine acid amidase)
- PIGM (phosphatidylinositol glycan anchor biosynthesis class M)
- TMEM268 (transmembrane protein 268)
- VPS37C (VPS37C subunit of ESCRT-I)
- MPC2 (mitochondrial pyruvate carrier 2)
- ATP6V1G1 (ATPase H+ transporting V1 subunit G1)
- HID1 (HID1 domain containing)
